dipeptidase activity
Xenopus tropicalis, Gene Ontology annotations

Catalysis of the hydrolysis of a dipeptide.

Identifier: GO:0016805
Parent terms: is a exopeptidase activity
Child terms with annotated genes: metallodipeptidase activity (6); proline dipeptidase activity (1)
Aspect: molecular function
Evidence codes: IBA biological aspect of ancestor; IEA electronic annotation

Genes annotated directly (2):
- darmin (darmin): enables, IBA
- cndp1 (carnosine dipeptidase 1 (metallopeptidase M20 family)): enables, IBA

Genes annotated directly: enables, IEA (4):
dpepe, scrn1, scrn2, scrn3

Genes annotated directly: enables, IEA; IBA (4):
cndp2, dpep1, dpep2, pm20d2

Further genes annotated to more specific terms (2):
- cpq (carboxypeptidase Q)
- pepd (peptidase D)
